ICD10:E711
Homo sapiens, DISEASES (Jensen lab), knowledge channel; confidence from 1 to 5

Genes annotated directly: confidence 5, MedlinePlus (8):
- MCEE (methylmalonyl-CoA epimerase)
- PCCB (propionyl-CoA carboxylase subunit beta)
- MMAA (metabolism of cobalamin associated A)
- MMUT (methylmalonyl-CoA mutase)
- MMAB (metabolism of cobalamin associated B)
- IVD (isovaleryl-CoA dehydrogenase)
- MMADHC (metabolism of cobalamin associated D)
- PCCA (propionyl-CoA carboxylase subunit alpha)
